Relations of Homo sapiens STK16 in MSigDB transcription factor motif sets, through Pathway Commons

STK16 has its expression controlled by CREB1; ETS1; SREBF1.